Gene set: SOX5 human tf ARCHS4 coexpression
Species: Homo sapiens
Database: Enrichr library ARCHS4 TFs Coexp
Set type: genes whose expression correlates most with the named gene across public RNA-seq samples
Resource: http://amp.pharm.mssm.edu/archs4

Genes (299):
LRP1B, FAM171B, NHSL1, RUNX1T1, AC016549.1, TUBA1A, ADGRL3, DOK6, SYT16, PGAP1, EPHA4, SRSF6, GRIK2, CEP97, FAT3, ZNF433, DAAM1, RP13-1056D16.2, KCNH5, STMN1, ROBO2, ROBO1, PHACTR3, CSRNP3, GUCY1A2,
RORB, RP11-455G16.1, ETNK1, CACNA1E, NDST3, NOL4, DCLK1, CEP15, NSG2, C3orf70, SRGAP2C, EPHA6, CCSAP, CAMKV, ARMH4, FSD1L, NFIB, ELAVL4, NTRK3, CAMSAP2, BOLA2P2, SHC3, TRIM2, TMOD2, MPPED1,
XKR4, FRMD4A, LRRC49, APC, XPR1, SLC22A14, CCDC88A, FOXG1, FGF12, SETBP1, RP11-280O24.3, DGKI, SEPTIN3, DYNAP, CTNND2, GNAZ, FAM110B, RBFOX2, GRM7, ZNF286A, FLRT2, NDUFA5P2, NEDD4L, AC090774.2, DOCK3,
FGD4, ZNF382, GRIA2, TMEM108, ANKRD36, SRGAP3, ENC1, PBX1, BCL11B, GRIA3, SYBU, SNX27, TANC2, PPFIA2, ADD2, ZNF286B, PTPRO, ZNF518B, PTPRD, PLXNA4, FUT9, CNTN4, VN1R76P, MEIS2, DPYSL2,
CDH7, ADGRB3, GLRA2, JAKMIP2, TIAM2, GRIK3, MPPED2, TENM4, KCNV1, PDE10A, DIP2C, MAGI2, POGZ, ZDHHC15, TCF4, KCNT2, MYEF2, DLG2, CHL1, SLC8A1, MN1, NBEA, KIF1B, ZEB2, DENND5B,
CNTNAP2, SRGAP2B, CDIN1, SLC44A5, CHD7, KIF21A, MYT1L, MTND1P32, RP11-759F5.1, RALGAPA1, CSMD1, ERC1, LSAMP, LRRTM4, NUDT3, KIAA0408, POU3F3, ATRX, PTBP2, ZNF704, SESTD1, MAP2, CRYZP1, MYO5A, CCND2,
SRGAP1, SKIC3, SLCO6A1, PRDM2, NCAN, FGF13, DNAH10OS, FAT4, UBA6, SLC4A10, PPM1L, CLASP2, CTTNBP2, KIAA1549L, MPDZ, MAP1B, ZNF471, TMC2, PTPRZ1, SATB2, CACNA2D1, CBX5, AP3B2, PPP2R2B, POTEB,
ATP8A2, CXADR, HECTD2, ZNF91, KIDINS220, TSC1, ARHGAP21, PAK3, AKT3, FAM117B, NEO1, FAXC, FER, REV3L, CRACD, SOX11, RIMKLB, GRIA1, TAOK1, MAGI1, RFX3, TMEM132B, EFR3B, EPHA5, PCLO,
MARCKS, ZNF292, INTU, CLASP1, FXYD6, BPTF, ACVR2A, AFF2, MTCYBP21, LMO3, GRIP1, MEF2C, RP11-212F11.1, RP11-678L1.1, TP53BP1, SPIRE1, R3HDM1, ITGB8, UBE3A, CELF2, RTN4, DLGAP1, TULP4, AMER2, PABPC1P11,
SBNO1, TTC3, CALM1, PUM2, NREP, KAT6B, ELOVL6, KCNQ3, LONRF2, NUTF2, RP3-403A15.5, AKAP9, ABI2, NSUN3, PEG3, LRRC7, ANK2, CORO2B, ADAMTS3, CDKL5, CYP4X1, ADNP, SKA2, LRRTM2, DAB1,
PKNOX2, AURKAP1, HECW1, RO60, TMEM178B, EFNB2, ANK3, NFIA, ANKRD20A19P, SIAH3, KDM5B, NAV3, NEUROD6, GPR12, ILDR2, CNR1, BTBD8, FZD3, CEP170, MAPK8, SEZ6, SLC24A2, ST18, PPIEL, KALRN,
RP11-749H20.3, TRMT9B, MARCHF6, BCL11A, DCX, RP11-236P24.1, NCAM1, KAZN, GDAP1, KIAA1549, ZNF532, VEZT, RUFY2, ZNF385D, FMN2, SSBP2, NKAIN1, KIF3C, RUFY3, SOX4, RP11-490K7.4, CTD-2554C21.2, RP11-95J11.1, LRP12
